CBM complex
Danio rerio, Gene Ontology annotations

A protein complex comprising Bcl10, MALT1 and a CARD domain-containing protein (CARD9, CARD10 or CARD11); plays a role in signal transduction during NF-kappaB activation.

Identifier: GO:0032449
Synonyms: CARMA1-BCL10-Malt1 complex
Parent terms: is a intracellular protein-containing complex
Aspect: cellular component
Evidence codes: IBA biological aspect of ancestor; IDA direct assay

Genes annotated directly (2):
- bcl10 (BCL10 immune signaling adaptor): part of, IDA PMID:25849213; IBA
- card9 (caspase recruitment domain family, member 9): part of, IBA
